# STAT3 (part 1 of 2)

Organism: Homo sapiens
Source: Harmonizome dataset ChEA Transcription Factor Targets
Set type: transcription factor
Association: target gene-transcription factor associations from low-throughput or high-throughput transcription factor functional studies
Measurement: association by data aggregation

signal transducer and activator of transcription 3 (acute-phase response factor). The protein encoded by this gene is a member of the STAT protein family. In response to cytokines and growth factors, STAT family members are phosphorylated by the receptor associated kinases, and then form homo- or heterodimers that translocate to the cell nucleus where they act as transcription activators. This protein is activated through phosphorylation in response to various cytokines and growth factors including IFNs, EGF, IL5, IL6, HGF, LIF and BMP2. This protein mediates the expression of a variety of genes in response to cell stimuli, and thus plays a key role in many cellular processes such as cell growth and apoptosis. The small GTPase Rac1 has been shown to bind and regulate the activity of this protein. PIAS3 protein is a specific inhibitor of this protein. Three alternatively spliced transcript variants encoding distinct isoforms have been described. [provided by RefSeq, Jul 2008] (NCBI Entrez Gene Database, 6774)

Genes (6013):
A2M, A4GALT, AAAS, AACS, AAK1, AAMP, AARS1, AARS2, AASS, ABCA1, ABCA11P, ABCA12, ABCA13, ABCA8, ABCA9, ABCB1, ABCB11, ABCB5, ABCC1, ABCC12, ABCC5, ABCC9, ABCD2, ABCD4, ABCG4,
ABHD15, ABHD2, ABHD5, ABI1, ABI3BP, ABL1, ABLIM1, ABLIM2, ABT1, ABTB1, ABTB3, ACAA1, ACACA, ACAD10, ACADM, ACAP2, ACBD3, ACBD5, ACCSL, ACE, ACO1, ACOT11, ACOX1, ACOX2, ACP3,
ACP4, ACSBG2, ACSM2B, ACSM4, ACSS2, ACTA2, ACTB, ACTL6A, ACTL6B, ACTN1, ACTR3, ACTR3B, ACTRT2, ACVR1, ACVR1C, ACVR2A, ACVR2B, ACVRL1, ACY1, ACYP2, ADA, ADAM10, ADAM11, ADAM12, ADAM18,
ADAM22, ADAM23, ADAM29, ADAM7, ADAM9, ADAMDEC1, ADAMTS10, ADAMTS12, ADAMTS16, ADAMTS17, ADAMTS18, ADAMTS19, ADAMTS20, ADAMTS3, ADAMTS4, ADAMTS6, ADAMTS9, ADAMTSL1, ADAMTSL4, ADAMTSL5, ADAP1, ADAP2, ADAR, ADARB2, ADCK1,
ADCK2, ADCY1, ADCY6, ADCY7, ADCY8, ADCY9, ADCYAP1, ADGB, ADGRA3, ADGRD1, ADGRF3, ADGRF4, ADGRG5, ADGRG6, ADGRL1, ADGRL2, ADGRL3, ADGRV1, ADH1A, ADH7, ADHFE1, ADIPOR2, ADK, ADM, ADM2,
ADNP2, ADORA1, ADORA2B, ADORA3, ADRA2C, ADRB2, AEBP2, AEN, AFAP1L1, AFF3, AFG1L, AFG3L2, AFMID, AGAP1, AGAP2, AGAP3, AGBL1, AGBL4, AGER, AGFG1, AGGF1, AGO2, AGO4, AGPAT3, AGPAT4,
AGPS, AGR3, AGRP, AGTPBP1, AGTR1, AGTRAP, AGXT2, AHCYL1, AHCYL2, AHDC1, AHI1, AHI1-DT, AHNAK, AHNAK2, AHR, AIF1, AIG1, AIMP2, AIRIM, AJAP1, AJUBA, AK7, AKAP1, AKAP12, AKAP13,
AKAP19, AKAP6, AKAP7, AKAP8, AKAP9, AKIRIN1, AKIRIN2, AKR1D1, AKR7A2, AKR7A3, AKT2, ALB, ALCAM, ALDH16A1, ALDH1A1, ALDH1B1, ALDH1L2, ALDH3B1, ALDOB, ALG10, ALG14, ALG5, ALK, ALKBH3, ALKBH5,
ALOX12, ALOX5, ALOX5AP, ALPG, ALPK2, ALPL, ALS2CL, ALX4, ALYREF, AMACR, AMBRA1, AMD1, AMFR, AMIGO2, AMN1, AMPD3, AMPH, AMZ2, ANAPC4, ANAPC5, ANAPC7, ANGEL1, ANGPTL1, ANK1, ANK2,
ANKFN1, ANKHD1-EIF4EBP3, ANKIB1, ANKLE2, ANKMY2, ANKRD11, ANKRD12, ANKRD13B, ANKRD13C, ANKRD17, ANKRD24, ANKRD26P1, ANKRD28, ANKRD30BL, ANKRD30BP2, ANKRD33, ANKRD34C, ANKRD40, ANKRD44, ANKRD55, ANKRD6, ANLN, ANO1, ANO2, ANO3,
ANO4, ANO5, ANP32B, ANP32E, ANTXR1, ANXA1, ANXA10, ANXA2R, ANXA3, ANXA4, AOC3, AOPEP, AOX1, AP1M1, AP2A2, AP2B1, AP3B1, AP3D1, AP3M2, AP3S2, AP4E1, AP5B1, AP5M1, AP5Z1, APBA2,
APBB1IP, APBB2, APC, APCDD1, APCDD1L, API5, APOB, APOBEC2, APOBEC3B, APOBEC4, APOD, APOE, APOH, APP, APPBP2, APPL2, APRT, APTX, AQP1, AQP12A, AQP7P1, AQP8, AQP9, ARAF, ARAP2,
ARAP3, AREL1, ARF6, ARFGEF3, ARFIP1, ARGLU1, ARHGAP10, ARHGAP11B, ARHGAP15, ARHGAP18, ARHGAP24, ARHGAP25, ARHGAP26, ARHGAP27, ARHGAP29, ARHGAP30, ARHGAP32, ARHGAP42, ARHGAP45, ARHGAP6, ARHGEF10L, ARHGEF11, ARHGEF12, ARHGEF18, ARHGEF19,
ARHGEF2, ARHGEF26, ARHGEF28, ARHGEF3, ARHGEF39, ARID1A, ARID1B, ARID3A, ARID4A, ARID5A, ARID5B, ARIH1, ARK2C, ARL13B, ARL14, ARL15, ARL4A, ARL4C, ARL5A, ARL5C, ARL6IP1, ARL6IP5, ARL6IP6, ARL8B, ARMC1,
ARMC10, ARMC12, ARMC2, ARMC3, ARMC6, ARMCX3, ARMCX6, ARMH1, ARMH3, ARMH4, ARNT2, ARPC3, ARRDC2, ARSA, ARSG, ARSK, ART1, ARV1, ASAH1, ASAP3, ASB15, ASB16, ASB18, ASB3, ASB4,
ASF1B, ASGR2, ASH2L, ASIC2, ASIC3, ASL, ASNS, ASNSD1, ASPH, ASPRV1, ASRGL1, ASS1, ASTN2, ASXL1, ASXL2, ASZ1, ATAD2B, ATCAY, ATE1, ATF3, ATF6, ATF7IP, ATG10, ATG101, ATG13,
ATG14, ATG2A, ATG2B, ATG4C, ATG5, ATG7, ATIC, ATL2, ATOH8, ATOSA, ATOSB, ATP10A, ATP10D, ATP11A, ATP11B, ATP12A, ATP13A2, ATP13A3, ATP13A4, ATP1A1, ATP1A4, ATP1B1, ATP1B2, ATP1B3, ATP23,
ATP2A1, ATP2A3, ATP2B1, ATP2B2, ATP2B4, ATP2C2, ATP4A, ATP5F1A, ATP5MC1, ATP5MC2, ATP5PB, ATP6AP1L, ATP6V0A1, ATP6V0E1, ATP6V0E2, ATP6V1C1, ATP6V1C2, ATP6V1E2, ATP6V1G3, ATP8A1, ATP8A2, ATP8B4, ATR, ATXN3, ATXN7L1,
AUTS2, AVEN, AVPI1, AXIN2, AXL, AZIN1, AZIN2, B3GALNT1, B3GAT1, B3GLCT, B3GNT7, B4GALNT1, B4GALNT3, B4GALNT4, B4GALT1, B4GALT4, B4GALT5, B4GALT6, BAAT, BABAM2, BACE1, BACH1, BACH2, BAD, BAG1,
BAG2, BANK1, BAP1, BARD1, BARHL2, BARX1, BATF, BATF3, BAZ2B, BBC3, BBS1, BBS2, BBS4, BBS9, BBX, BCAS1, BCAS3, BCAT1, BCCIP, BCDIN3D, BCHE, BCKDHB, BCL10, BCL2L1, BCL2L11,
BCL2L14, BCL3, BCL6, BCL7A, BCL9L, BDKRB2, BDNF, BDNF-AS, BEGAIN, BEND4, BEST1, BEST3, BET1, BEX4, BFAR, BHLHA15, BHLHE22, BHLHE40, BHLHE41, BICC1, BICD1, BICD2, BICDL1, BICDL2, BICRA,
BID, BIN1, BIN2, BIRC5, BIRC6, BLK, BLM, BLNK, BLOC1S5, BLTP1, BLTP3B, BLVRA, BMAL1, BMAL2, BMERB1, BMF, BMP2K, BMP5, BMPER, BMPR1A, BNIP2, BNIP3L, BOD1L1, BORCS5, BPHL,
BPIFB4, BPIFC, BPNT2, BPTF, BRCA2, BRD1, BRD2, BRD7, BRF1, BRINP1, BRINP2, BRINP3, BRSK1, BRSK2, BRWD1, BSN, BTBD1, BTBD9, BTF3, BTF3L4, BTG1, BTG2, BTG3, BTLA, C10orf53,
C10orf88, C10orf90, C11orf24, C12orf57, C12orf75, C12orf76, C14orf39, C16orf46, C16orf82, C18orf54, C19orf12, C19orf53, C1D, C1GALT1, C1orf141, C1orf198, C1orf210, C1orf87, C1QTNF1, C1QTNF9, C1R, C1RL, C21orf91, C22orf23, C2CD2L,
C2CD3, C2CD4B, C2CD5, C2orf42, C3orf22, C3orf36, C3orf38, C3orf80, C4BPA, C4orf33, C4orf51, C5orf15, C6, C6orf120, C7orf33, C8B, C8orf34, C8orf48, C8orf58, C9orf152, C9orf50, C9orf78, CA10, CA2, CA6,
CA8, CAB39, CABCOCO1, CABLES1, CABLES2, CABP1, CABP7, CABS1, CACHD1, CACNA1A, CACNA1C, CACNA1D, CACNA1E, CACNA1F, CACNA2D1, CACNA2D2, CACNA2D3, CACNB1, CACNB3, CACNB4, CADPS, CADPS2, CALCOCO1, CALCOCO2, CALCR,
CALD1, CALHM2, CALM1, CALM2, CAMK1D, CAMK1G, CAMK2B, CAMK4, CAMKK1, CAMKMT, CAMSAP2, CAMTA1, CAND2, CANT1, CAP1, CAPN1, CAPN12, CAPN2, CAPN8, CAPN9, CAPNS1, CAPRIN1, CAPZB, CARD10, CARD6,
CARMIL1, CARTPT, CASP12, CASP3, CASP4, CASP6, CASP8, CASP8AP2, CASP9, CASR, CASS4, CAST, CASTOR2, CASTOR3P, CASZ1, CATSPERG, CAV1, CAV2, CAVIN1, CBFA2T2, CBFA2T3, CBLB, CBLN1, CBLN4, CBR3,
CBR4, CBX3, CBX4, CBX5, CBY2, CCBE1, CCDC102B, CCDC12, CCDC122, CCDC138, CCDC14, CCDC140, CCDC144BP, CCDC148, CCDC150, CCDC169, CCDC172, CCDC177, CCDC178, CCDC185, CCDC191, CCDC22, CCDC57, CCDC59, CCDC6,
CCDC60, CCDC63, CCDC68, CCDC69, CCDC7, CCDC70, CCDC73, CCDC80, CCDC85A, CCDC88A, CCDC88C, CCDC91, CCIN, CCL17, CCL19, CCL28, CCL3, CCL5, CCL8, CCM2, CCM2L, CCN2, CCN6, CCNA1, CCNA2,
CCND1, CCNDBP1, CCNE1, CCNF, CCNG2, CCNI, CCNK, CCNL1, CCNO, CCNYL1, CCP110, CCR1, CCR3, CCR7, CCR8, CCSAP, CCSER1, CCSER2, CCT5, CCT6A2P, CCT6B, CCT8L2, CD101, CD109, CD14,
CD163L1, CD180, CD2, CD200, CD200R1L, CD274, CD28, CD2AP, CD33, CD36, CD38, CD40LG, CD44, CD47, CD5, CD52, CD53, CD63, CD69, CD7, CD83, CD86, CD8A, CD9, CD93,
CDC123, CDC14A, CDC27, CDC34, CDC42BPA, CDC42BPG, CDC42EP2, CDC42EP4, CDC42EP5, CDC42SE2, CDC50A, CDC50B, CDC5L, CDC6, CDC73, CDCA7, CDH10, CDH12, CDH13, CDH17, CDH18, CDH2, CDH22, CDH26, CDH3,
CDH4, CDH6, CDH8, CDHR2, CDHR3, CDIN1, CDK12, CDK13, CDK14, CDK15, CDK17, CDK18, CDK19, CDK20, CDK2AP2, CDK5, CDK5R2, CDK5RAP2, CDK6, CDK7, CDKAL1, CDKL4, CDKN1A, CDKN2B, CDKN2C,
CDYL, CEACAM1, CEACAM16, CEACAM18, CEACAM21, CEBPA, CEBPZ, CECR2, CELF2, CELF4, CELSR1, CELSR3, CEMIP, CEMIP2, CENPF, CENPH, CENPK, CENPS, CENPT, CENPV, CENPW, CEP112, CEP128, CEP15, CEP152,
CEP170B, CEP250, CEP350, CEP78, CEP83, CEP89, CEP95, CERS4, CERS6, CERT1, CES4A, CES5A, CETN3, CETP, CFAP144, CFAP184, CFAP20DC, CFAP263, CFAP418, CFAP44, CFAP54, CFAP58, CFAP61, CFAP91, CFAP95,
CFD, CFDP1, CFTR, CGA, CGGBP1, CHAC1, CHAF1A, CHAF1B, CHAMP1, CHAT, CHCHD3, CHCHD6, CHCT1, CHD2, CHD4, CHD6, CHD8, CHD9, CHIC2, CHIT1, CHKA, CHL1, CHLSN, CHMP2A, CHMP4C,
CHN2, CHODL, CHORDC1, CHRD, CHRDL2, CHRM2, CHRM3, CHRM4, CHRNB1, CHRNB4, CHST11, CHST2, CHST3, CHST6, CHST7, CHSY1, CIB3, CIBAR1P2, CIBAR2, CIC, CIITA, CILK1, CIMIP1, CIP2A, CIPC,
CISH, CIT, CITED2, CKAP2L, CKAP4, CKB, CKMT1B, CKMT2, CLCN7, CLCNKB, CLDN1, CLDN18, CLDN4, CLDN5, CLDND1, CLEC10A, CLEC12A, CLEC12B, CLEC14A, CLEC16A, CLEC18C, CLEC1B, CLEC2L, CLHC1, CLIC1,
CLIC4, CLIC5, CLK2, CLMN, CLMP, CLNK, CLNS1A, CLOCK, CLP1, CLPB, CLPP, CLRN1, CLSTN1, CLTC, CLU, CLVS2, CLXN, CLYBL, CMAS, CMBL, CMC1, CMIP, CMKLR1, CMKLR2, CMSS1,
CMTM1, CMTM6, CMTM7, CNBP, CNEP1R1, CNGB3, CNIH3, CNIH4, CNKSR2, CNN2, CNNM1, CNNM4, CNOT4, CNOT6, CNOT6L, CNP, CNPPD1, CNPY1, CNR1, CNR2, CNTF, CNTLN, CNTN1, CNTN3, CNTN4,
CNTN5, CNTN6, CNTNAP2, CNTNAP4, CNTNAP5, COA1, COA4, COA8, COBL, COG3, COG4, COG5, COG6, COIL, COL11A1, COL12A1, COL13A1, COL14A1, COL16A1, COL17A1, COL21A1, COL22A1, COL23A1, COL24A1, COL26A1,
COL27A1, COL4A3, COL4A6, COL6A1, COL6A5, COL8A2, COLQ, COMMD1, COMMD10, COPB1, COPE, COPG1, COPG2, COPS2, COPS7A, COPZ2, COQ3, COQ7, COQ8A, CORIN, CORO1A, CORO1C, CORO2A, CORO2B, CORO7,
COX18, COX5B, COX6A2, COX6C, COX7A2, COX7A2L, COX7C, CPA1, CPA6, CPAP, CPB2, CPD, CPEB1, CPEB2, CPEB3, CPED1, CPLANE1, CPLX2, CPN1, CPN2, CPNE1, CPNE2, CPNE3, CPNE4, CPNE5,
CPNE8, CPPED1, CPQ, CPS1, CPSF4L, CPSF6, CPT1A, CPXM2, CR2, CRABP1, CRACD, CRADD, CREB1, CREB3, CREB3L2, CREB3L3, CREB5, CREBL2, CRELD2, CRH, CRHBP, CRIM1, CRIP1, CRIPTO, CRISP2,
CRISPLD2, CROCCP3, CROT, CRPPA, CRTAC1, CRTC1, CRTC3, CRY1, CRYBA1, CRYBA2, CRYBG1, CRYBG2, CRYBG3, CRYGN, CRYGS, CRYM, CSAD, CSDC2, CSF1, CSF3R, CSGALNACT1, CSMD1, CSMD2, CSMD3, CSN1S2BP,
CSNK1A1, CSNK1E, CSNK2A1, CSNK2A2, CSRNP1, CSRNP2, CSRP1, CSRP2, CST7, CSTF1, CSTF3, CT47A6, CTAGE1, CTCF, CTCFL, CTDSP2, CTDSPL, CTDSPL2, CTIF, CTLA4, CTNNA1, CTNNA2, CTNNA3, CTNNAL1, CTNNB1,
CTNNBIP1, CTNNBL1, CTNND1, CTNND2, CTPS1, CTR9, CTSO, CTSS, CTSZ, CTTN, CTTNBP2, CTXN3, CUBN, CUEDC2, CUL2, CUL3, CUTA, CUX1, CUX2, CWC22, CWH43, CX3CL1, CX3CR1, CXADR, CXCL12,
CXCL2, CXCR1, CXCR3, CXCR4, CXCR5, CXXC1, CXXC5, CYB561, CYB5B, CYB5R2, CYB5R3, CYBRD1, CYLD, CYP1B1, CYP2A6, CYP2B6, CYP2B7P, CYP2C19, CYP2G1P, CYP2J2, CYP39A1, CYP4B1, CYP4F22, CYP4Z2P, CYP51A1,
CYP7B1, CYP8B1, CYRIB, CYSLTR2, CYTH4, CYTL1, CYYR1, DAAM1, DAB1, DAB2, DAB2IP, DACH1, DAD1, DAG1, DAGLA, DALRD3, DAP, DAPK1, DAPK2, DAZAP1, DAZL, DCAF1, DCAF12L1, DCAF16, DCAF17,
DCAF4L2, DCAF5, DCAF7, DCC, DCDC1, DCHS2, DCLK1, DCP1A, DCP1B, DCST1, DCT, DCTN4, DCTN6, DCUN1D4, DDAH1, DDB1, DDB2, DDC, DDHD1, DDIT3, DDIT4, DDR2, DDX20, DDX24, DDX31,
DDX39A, DDX3X, DDX42, DDX46, DDX5, DDX51, DDX52, DDX56, DDX59, DDX6, DDX60, DDX60L, DECR2, DEFB115, DEFB119, DEGS2, DENND11, DENND1A, DENND1B, DENND2A, DENND2B, DENND2C, DENND4A, DENND4B, DENND5B,
DENND6B, DENR, DEPDC1, DEPDC1B, DERA, DERL2, DESI2, DET1, DGAT1, DGCR6, DGKB, DGKD, DGKG, DGKI, DGLUCY, DHCR24, DHRS13, DHRS2, DHRS3, DHRS7, DHRS9, DHX32, DHX34, DHX35, DHX40,
DHX8, DIAPH1, DIAPH2, DIAPH3, DIDO1, DIO2, DIP2C, DIPK2A, DIRAS2, DIRC3, DIS3L, DIS3L2, DISC1, DISP3, DKFZP586I1420, DKK3, DLC1, DLG1, DLG2, DLG5, DLGAP1, DLGAP2, DLGAP3, DLGAP4, DLK1,
DLL3, DLX2, DLX3, DLX5, DMAC1, DMAC2, DMBX1, DMD, DMGDH, DMRT1, DMRT2, DMRTA1, DMRTA2, DMTF1, DMXL2, DNAAF10, DNAAF11, DNAAF2, DNAAF5, DNAH11, DNAH12, DNAH14, DNAH2, DNAH5, DNAH6,
DNAH7, DNAI1, DNAI3, DNAI4, DNAJA3, DNAJB11, DNAJB12, DNAJC1, DNAJC11, DNAJC16, DNAJC18, DNAJC19, DNAJC22, DNAJC27, DNAJC3, DNAJC6, DNAJC7, DNASE1, DNASE1L3, DNER, DNM1P35, DNM1P46, DNMBP, DNTTIP1, DNTTIP2,
DOCK2, DOCK3, DOCK4, DOCK5, DOCK7, DOCK8, DOCK9, DOK5, DOLK, DOP1B, DPEP1, DPEP3, DPF3, DPH3, DPH5, DPH6, DPP10, DPP4, DPP6, DPP9, DPPA2, DPPA3, DPRX, DPY19L1, DPY19L2P1,
DPY19L2P4, DPY19L3, DPY19L4, DPYS, DPYSL5, DRAM2, DRC3, DRC4, DRC5, DRC7, DRG2, DRGX, DSC1, DSC3, DSCAML1, DSEL, DSG2, DSN1, DST, DSTN, DTNB, DTNBP1, DTWD2, DTX1, DTX4,
DUOXA1, DUSP10, DUSP12, DUSP14, DUSP16, DUSP18, DUSP19, DUSP2, DUSP22, DUSP26, DUSP29, DUSP4, DUSP5, DUSP6, DXO, DYM, DYNAP, DYNC1H1, DYNC1I1, DYNC1LI1, DYNC2LI1, DYNLT1, DYNLT5, DYRK1A, DYRK2,
DYSF, DZIP1, DZIP3, E2F3, E2F7, EAPP, EBF1, EBF2, EBF3, ECE1, ECEL1, ECHDC3, ECI2, ECT2, EDA2R, EDF1, EDIL3, EDN3, EDNRB, EEA1, EED, EEF1DP3, EEF1E1, EEF1G, EEF2K,
EEF2KMT, EEFSEC, EEIG1, EEIG2, EFCAB10, EFCAB11, EFCAB12, EFCAB13, EFCAB14, EFCAB3, EFCC1, EFEMP1, EFEMP2, EFHB, EFHD2, EFL1, EFNA2, EFNA5, EFR3A, EFR3B, EGF, EGFL7, EGLN3, EGR1, EGR2,
EGR3, EGR4, EHBP1, EHD1, EHF, EHHADH, EHMT1, EIF1, EIF1AX, EIF1B, EIF2AK1, EIF2AK2, EIF2AK3, EIF2B3, EIF2B5, EIF3H, EIF3L, EIF4ENIF1, EIF4G3, EIF5A, EIF5A2, EIF5B, ELAVL4, ELF1, ELFN1,
ELK3, ELL2, ELL3, ELMO1, ELMO2, ELMOD2, ELN, ELOF1, ELOVL4, ELOVL5, ELOVL7, ELP6, EMB, EMC10, EMID1, EMILIN2, EML1, EML2, EML5, EML6, EMP1, EMP2, EMP3, EMX1, EMX2,
EN2, ENAH, ENAM, ENC1, ENDOG, ENGASE, ENO2, ENOX1, ENPP1, ENPP3, ENPP6, ENTHD1, ENTPD1, ENTPD7, ENTREP2, EOMES, EP300, EPAS1, EPB41, EPB41L2, EPB41L3, EPB41L4A, EPB41L4B, EPC2, EPGN,
EPHA1, EPHA2, EPHA4, EPHA5, EPHA6, EPHA7, EPHB2, EPHB4, EPHB6, EPHX1, EPM2A, EPN2, EPOP, EPPK1, EPS15, EPS8, EPSTI1, EPX, EPYC, ERAP1, ERAP2, ERBB4, ERC1, ERC2, ERCC4,
ERCC5, ERCC6, ERCC8, ERF, ERGIC1, ERGIC2, ERGIC3, ERI1, ERICH4, ERMARD, ERO1B, ERRFI1, ERV3-1, ESM1, ESPL1, ESR2, ESRP2, ESRRB, ESRRG, ESYT1, ESYT2, ESYT3, ETF1, ETFB, ETFBKMT,
ETFDH, ETL4, ETS1, ETV1, ETV5, ETV6, EVA1A, EVI5, EVI5L, EVX2, EXD3, EXO1, EXO5, EXOC3, EXOC4, EXOC6, EXOC6B, EXOC7, EXT1, EXTL1, EXTL3, EYA1, EYA2, EYA3, EYA4,
EYS, EZH2, F12, F13A1, F2RL1, FA2H, FAAH, FABP1, FABP3, FABP5, FAH, FAM110A, FAM110B, FAM111A, FAM114A1, FAM117A, FAM120B, FAM124B, FAM135B, FAM13A, FAM13C, FAM168A, FAM174A, FAM174B, FAM181A,
FAM181B, FAM185A, FAM194C, FAM20B, FAM217A, FAM241B, FAM25A, FAM27B, FAM27C, FAM32A, FAM3B, FAM41C, FAM43A, FAM43B, FAM47A, FAM50B, FAM53B, FAM76B, FAM89A, FAM8A1, FAM91A1, FAM9C, FANCC, FANCL, FANK1,
FAR1, FAR2, FARP1, FAS, FASLG, FASN, FASTK, FASTKD1, FASTKD4, FAT3, FBF1, FBL, FBLN2, FBN1, FBN2, FBRSL1, FBXL13, FBXL14, FBXL17, FBXL18, FBXL2, FBXL20, FBXL4, FBXL5, FBXL6,
FBXL7, FBXO11, FBXO15, FBXO16, FBXO21, FBXO28, FBXO31, FBXO34, FBXO36, FBXO39, FBXO41, FBXO45, FBXO47, FBXO7, FBXW11, FBXW7, FBXW8, FCF1, FCHO1, FCHSD2, FDPS, FDX1, FEM1B, FER1L4, FERD3L,
FERMT2, FEV, FEZ2, FEZF2, FFAR2, FGA, FGD4, FGF10, FGF12, FGF13, FGF14, FGF19, FGF9, FGFR1, FGG, FGGY, FGR, FHAD1, FHDC1, FHIP2A, FHIT, FHL5, FHOD3, FICD, FIGLA,
FIGNL1, FIMP1, FJX1, FKBP5, FKBP8, FKBP9, FKTN, FLAD1, FLI1, FLJ36000, FLJ36777, FLJ41941, FLJ45079, FLOT1, FLOT2, FLRT2, FLRT3, FLT3, FLVCR1, FMN1, FMNL2, FN1, FN3KRP, FNBP1, FNBP1L,
FNBP4, FNDC1, FNDC3A, FNDC3B, FNTA, FOLH1, FOS, FOSB, FOSL2, FOXA2, FOXB1, FOXB2, FOXC2, FOXD1, FOXD2, FOXD3, FOXD4, FOXF1, FOXG1, FOXJ1, FOXJ2, FOXK1, FOXL1, FOXL2, FOXN3,
FOXN4, FOXO1, FOXO3, FOXP1, FOXP4, FOXQ1, FOXR1, FPGT, FRAS1, FRAT2, FREM1, FRG1, FRG1BP, FRG2C, FRK, FRMD3, FRMD4A, FRMD6, FRMD8, FRMPD2, FRS2, FRS3, FRY, FRYL, FRZB,
FSCN1, FSD1L, FSHR, FSIP1, FSTL4, FSTL5, FTH1, FTO, FUBP3, FUCA1, FURIN, FUT4, FUT7, FUT8, FUT9, FXN, FXR1, FXYD4, FYB1, FYN, FYTTD1, FZD6, FZD8, G0S2, G2E3,
GAB2, GABBR2, GABPA, GABPB1, GABRA1, GABRA2, GABRA4, GABRA5, GABRA6, GABRB1, GABRB3, GABRD, GABRG2, GABRP, GABRR1, GAD1, GADD45B, GADD45G, GADL1, GALE, GALM, GALNS, GALNT1, GALNT10, GALNT13,
GALNT15, GALNT16, GALNT17, GALNT2, GALNT3, GALNT6, GALNT7, GALNT9, GALNTL5, GALNTL6, GAN, GAP43, GAREM1, GARIN1B, GARIN2, GARIN4, GARRE1, GART, GAS1, GAS2L1, GAS7, GASK1B, GAST, GATA2, GATA3,
GATA6, GATAD2A, GATB, GATD3, GBA1, GBE1, GBGT1, GBP1, GBP2, GBP4, GBP6, GBX1, GBX2, GC, GCC2, GCH1, GCKR, GCLC, GCM1, GCNT1, GCNT2, GCNT4, GCSH, GDAP1, GDF10,
GDF11, GDF15, GDF6, GDI2, GDNF, GET3, GFM2, GFOD2, GFPT2, GFRA4, GGNBP2, GGT3P, GGT6, GGTA1P, GHR, GHRH, GID8, GIMAP3P, GIMAP4, GIMAP6, GINS3, GIP, GIPC3, GIT1, GIT2,
GJA1, GJA10, GJA5, GJA8, GJB3, GJC2, GKN2, GLB1, GLCCI1, GLCE, GLDC, GLDN, GLG1, GLI3, GLIPR1, GLIPR1L1, GLIS1, GLIS2, GLIS3, GLO1, GLP1R, GLRA2, GLRA3, GLRA4, GLRX,
GLRX3, GLS, GLUL, GLYCTK, GMDS, GMEB1, GMFG, GMIP, GML, GMPS, GNA11, GNA14, GNAO1, GNAQ, GNAS, GNAT2, GNB1, GNB2, GNB4, GNB5, GNE, GNG12, GNG13, GNG2, GNG7,
GNL1, GNL2, GNL3L, GNPDA1, GNPTAB, GNS, GOLGA3, GOLGA4, GOLGA5, GOLGA7, GOLIM4, GOLM2, GOLPH3, GOLPH3L, GOSR2, GOT1, GOT2, GPALPP1, GPATCH2, GPATCH2L, GPATCH3, GPATCH8, GPBAR1, GPBP1, GPC5,
GPC6, GPCPD1, GPD1L, GPD2, GPHN, GPI, GPM6A, GPM6B, GPNMB, GPR101, GPR107, GPR12, GPR132, GPR139, GPR142, GPR146, GPR156, GPR157, GPR160, GPR171, GPR174, GPR176, GPR19, GPR26, GPR3,
GPR35, GPR37, GPR55, GPRC5A, GPRC5B, GPRC5D, GPRC6A, GPX8, GRAMD1A, GRAMD1C, GRAMD2B, GRAP, GRAP2, GRB10, GRB2, GRHPR, GRIA2, GRIA3, GRID1, GRIK3, GRIK4, GRIN2A, GRIN2B, GRIN3A, GRIP1,
GRK6, GRM1, GRM7, GRM8, GRP, GRSF1, GSAP, GSDME, GSE1, GSG1L, GSK3B, GSN, GSPT2, GSR, GSTA1, GSTA3, GSTCD, GSTT2, GSX1, GSX2, GTF2A2, GTF2E2, GTF2F1, GTF2F2, GTF2H1,
GTF2H5, GTF3C3, GTF3C5, GTPBP6, GTSF1L, GUCY2EP, GUSB, GVINP1, GXYLT1, GXYLT2, GYPC, GYS2, GZMA, GZMB, GZMH, H1-1, H1-7, H2AC6, H2BC15, H2BC3, H3-3A, H3C1, H4C12, H6PD, HAAO,
HABP4, HACD1, HACD2, HACE1, HACL2, HADH, HADHA, HAND2, HAP1, HAPLN1, HAPSTR1, HAS2, HAS2-AS1, HAS3, HAUS1, HAUS8, HBD, HBS1L, HCFC1R1, HCLS1, HCN3, HCN4, HCRTR1, HCRTR2, HDAC4,
HDAC5, HDIP1, HDLBP, HEATR3, HEATR4, HECA, HECTD2, HECTD3, HECTD4, HECW1, HECW2, HEG1, HELB, HELLS, HELZ, HENMT1, HEPHL1, HERC1, HERC2, HERPUD1, HERPUD2, HES1, HES5, HEXA, HEY2,
HFM1, HGD, HGF, HGH1, HGSNAT, HHAT, HHIP, HHIPL1, HIBADH, HIBCH, HID1, HILPDA, HIP1R, HIPK2, HIPK3, HIPK4, HIRIP3, HIVEP3, HJV, HK2, HLA-A, HLA-B, HLA-DRB5, HLF, HLTF,
HLX, HM13, HMBOX1, HMCES, HMG20A, HMGA2, HMGB1, HMGB2, HMGB4, HMGCLL1, HMGCR, HMGN1, HMGXB4, HMX1, HNF1B, HNF4A, HNRNPA2B1, HNRNPA3, HNRNPLL, HNRNPR, HOOK2, HOOK3, HOPX, HORMAD1, HOXA10,
HOXA11, HOXA3, HOXA6, HOXA7, HOXB13, HOXB4, HOXB6, HOXB8, HOXB9, HOXC12, HOXC13, HOXC6, HOXC8, HOXD10, HOXD13, HOXD9, HP1BP3, HPCAL1, HPGD, HPS3, HPSE2, HPVC1, HPX, HRH2, HROB,
HS3ST2, HS3ST3B1, HS3ST5, HS6ST1, HS6ST3, HSD11B1, HSD17B11, HSD17B12, HSD17B3, HSD3B7, HSDL2, HSF2, HSFY1P1, HSPA12B, HSPA1B, HSPA1L, HSPA2, HSPA4, HSPA4L, HSPA8, HSPA9, HSPB1, HSPB3, HSPB9, HSPBP1,
HTR1D, HTR2A, HTR2C, HTR4, HTR7, HTRA1, HTT, HUS1, HUS1B, HUWE1, HYAL6P, HYCC1, HYCC2, HYDIN, HYI, HYKK, IARS2, IBSP, ICA1L, ICAM1, ICE1, ICOS, ID1, ID2, ID4,
IDE, IDO1, IDS, IER2, IER3, IER3IP1, IER5L, IFFO2, IFI16, IFI27L1, IFIT1, IFITM1, IFITM2, IFNAR1, IFNG, IFNGR1, IFNGR2, IFRD1, IFT122, IFT20, IFT22, IFT43, IFT57, IFT81, IGBP1,
IGDCC3, IGF1, IGF2BP1, IGF2BP2, IGF2BP3, IGFBP2, IGFBP3, IGFBP7, IGFBPL1, IGFL3, IGFL4, IGLL1, IGSF10, IGSF11, IGSF21, IGSF3, IKBKE, IKZF1, IKZF2, IKZF3, IKZF4, IL10, IL10RA, IL12A, IL12RB1,
IL12RB2, IL13RA1, IL15, IL16, IL17RD, IL19, IL1A, IL1B, IL1R2, IL1RAP, IL1RAPL1, IL1RAPL2, IL20RA, IL21, IL21R, IL22, IL23R, IL24, IL27RA, IL2RA, IL2RB, IL31RA, IL33, IL33R, IL36B,
IL36R, IL40, IL4R, IL5, IL6, IL6ST, IL7, IL7R, ILDR1, ILRUN, IMMP2L, IMMT, IMP4, IMPACT, IMPDH1, IMPG2, INA, INAVA, INCENP, ING1, INHBA, INIP, INO80, INO80C, INPP4B,
INPP5B, INPP5D, INSC, INSL4, INSYN2A, INTS10, INTS13, INTS6L, INTS7, INTS9, INTU, IP6K1, IPO11, IPO5, IPO9, IPPK, IQCB1, IQCF6, IQCH, IQCK, IQCN, IQGAP1, IQSEC1, IQUB, IRAG1,
IRAK3, IREB2, IRF1, IRF2, IRF2BP2, IRF2BPL, IRF4, IRF6, IRF8, IRF9, IRGC, IRGM, IRX3, IRX4, IRX5, IRX6, ISG20, ISL2, ISY1, ITCH, ITFG1, ITGA11, ITGA2, ITGA3, ITGA4,
ITGA6, ITGA9, ITGAL, ITGAM, ITGB1, ITGB3, ITGB4, ITM2B, ITPKB, ITPR1, ITPR2, ITPRID1, ITPRID2, ITSN2, IVNS1ABP, IZUMO1R, JADE3, JAK1, JAK2, JAK3, JAKMIP1, JAM2, JAM3, JARID2, JAZF1,
JCAD, JCHAIN, JDP2, JKAMP, JMJD1C, JMY, JPH1, JPH2, JPH3, JRK, JUN, JUNB, JUND, JUP, KANK1, KANSL1, KANSL2, KARS1, KAT2A, KAT6A, KATNB1, KAZALD1, KBTBD12, KBTBD2, KBTBD7,
KCMF1, KCNA2, KCNA3, KCNAB1, KCNB1, KCNC1, KCNC3, KCND2, KCND3, KCNE2, KCNG1, KCNG2, KCNH1, KCNH5, KCNH7, KCNH8, KCNIP1, KCNIP3, KCNIP4, KCNJ12, KCNJ15, KCNJ16, KCNJ2, KCNJ6, KCNJ8,
KCNK10, KCNK12, KCNK15, KCNK2, KCNK9, KCNMA1, KCNMB2, KCNMB3, KCNN2, KCNQ1OT1, KCNQ3, KCNS2, KCNU1, KCNV2, KCTD15, KCTD17, KCTD18, KCTD21, KCTD3, KCTD8, KDELR1, KDM2B, KDM4B, KDM5B, KDM6B,
KDM7A, KDM8, KDSR, KEL, KHDRBS1, KHDRBS3, KIAA0040, KIAA0232, KIAA1217, KIAA1328, KIDINS220, KIF11, KIF12, KIF13B, KIF14, KIF15, KIF18A, KIF18B, KIF1B, KIF21B, KIF22, KIF26A, KIF26B, KIF2A, KIF3A,
KIF3C, KIF5A, KIF5B, KIF9, KIFC3, KIRREL1, KIRREL3, KIT, KITLG, KLC1, KLC4, KLF10, KLF12, KLF13, KLF14, KLF2, KLF3, KLF4, KLF6, KLF7, KLF9, KLHDC8A, KLHL11, KLHL14, KLHL24,
KLHL25, KLHL27, KLHL28, KLHL31, KLHL32, KLHL36, KLHL41, KLHL6, KLHL7, KLHL8, KLK13, KLK3, KLK5, KLRC1, KLRG2, KLRK1, KMT2C, KMT2E, KNG1, KNTC1, KPNA4, KPNA7, KPNB1, KRABD3, KRAS,
KRCC1, KREMEN2, KRR1, KRT10, KRT14, KRT16, KRT31, KRT78, KRT8, KRT9, KRTAP13-1, KRTAP13-2, KRTAP15-1, KRTAP19-7, KRTAP3-1, KRTAP3-2, KRTAP5-10, KSR1, KSR2, KTN1, KY, KYNU, L1TD1, L3HYPDH, L3MBTL1,
L3MBTL3, LACC1, LAD1, LAIR1, LAMA1, LAMA2, LAMA3, LAMA4, LAMA5, LAMB1, LAMB4, LAMC1, LAMC2, LAMP2, LAMP3, LAMTOR2, LAP3, LAPTM4A, LAPTM4B, LARGE1, LARP1, LARP1B, LARP4B, LARS2, LASP1,
LATS1, LATS2, LBH, LBP, LBX1, LCA5, LCMT1, LCOR, LCP2, LDB1, LDB2, LDHB, LDLR, LDLRAD3, LDLRAD4, LDLRAP1, LECT2, LEF1, LEFTY1, LEFTY2, LEKR1, LEMD2, LENG1, LEO1, LEP,
LEPR, LEUTX, LFNG, LGALS12, LGALS13, LGALS3BP, LGALS4, LGI1, LGI2, LGMN, LHCGR, LHFPL3, LHFPL6, LHPP, LHX1, LHX2, LHX5, LHX8, LHX9, LIAS, LIAT1, LIF, LIFR, LILRB3, LIMCH1,
LIMK2, LIN28A, LIN28B, LIN54, LINC00113, LINC00173, LINC00174, LINC00301, LINC00305, LINC00314, LINC00467, LINC00473, LINC00474, LINC00588, LINC00593, LINC00652, LINC01465, LINC01565, LINC02694, LINC02716, LINC02872, LINC03040, LINGO1, LINS1, LIPG,
LIPH, LIPM, LIX1, LMAN1, LMAN2, LMBR1, LMBRD2, LMCD1, LMLN, LMNA, LMNB1, LMO2, LMO7, LMOD3, LMTK2, LMX1A, LMX1B, LNP1, LNX2, LOC100130093, LOC100132146, LOC100505767, LOC101928761, LOC101929469, LOC145783,
LOC146481, LOC152225, LOC154449, LOC220729, LOC283856, LOC284632, LOC285423, LOC285627, LOC285629, LOC285692, LOC339568, LOC340357, LOC389705, LOC392145, LOC400794, LOC400940, LOC407835, LOC441204, LOC441666, LOC642846, LOC646762, LOC727924, LOC729609, LOC81691, LOC90246,
LONP2, LPAR1, LPGAT1, LPIN2, LPL, LPP, LRATD1, LRATD2, LRBA, LRCH1, LRFN5, LRGUK, LRIG3, LRMDA, LRP1, LRP10, LRP11, LRP12, LRP1B, LRP2BP, LRP5L, LRP6, LRP8, LRPAP1, LRPPRC,
LRRC1, LRRC14B, LRRC2, LRRC20, LRRC25, LRRC28, LRRC30, LRRC34, LRRC3B, LRRC3C, LRRC46, LRRC66, LRRC7, LRRC8B, LRRC8C, LRRC9, LRRFIP2, LRRIQ3, LRRK1, LRRK2, LRRN2, LRRN3, LRRTM4, LSAMP, LSM14A,
LSM14B, LSM4, LSM6, LTA, LTBP1, LTBP4, LTK, LUC7L2, LURAP1, LUZP1, LUZP2, LUZP6, LY6E, LY6E-DT, LY6G6D, LY6G6E, LY6H, LY75, LY86, LYG1, LYLDT1, LYNX1, LYPD2, LYPLAL1, LYRM1,
LYRM4, LYRM7, LYST, LYZL1, LZIC, MACF1, MACO1, MACROH2A1, MACROH2A2, MAD1L1, MAEA, MAEL, MAF, MAFB, MAGEL2, MAGI1, MAGI2, MAGI3, MAGOHB, MAIP1, MAK16, MALAT1, MALSU1, MALT1, MAMDC2,
MAML2, MAML3, MAN1A1, MAN1A2, MAN1B1, MAN1C1, MAN2A1, MAN2A2, MANBA, MAOA, MAP10, MAP1LC3C, MAP1S, MAP2, MAP2K1, MAP2K4, MAP2K5, MAP2K6, MAP3K1, MAP3K13, MAP3K14, MAP3K20, MAP3K4, MAP3K8, MAP4K3,
MAP4K4, MAPDA, MAPK10, MAPK13, MAPK14, MAPK1IP1L, MAPK3, MAPK4, MAPK6, MAPK9, MAPKAPK3, MAPRE1, MAPT, MARCKS, MARK1, MARK3, MARK4, MAS1, MAST2, MAST3, MAST4, MAT2B, MATCAP2, MATN4, MAX,
MB21D2, MBD2, MBD3, MBL2, MBNL2, MBNL3, MBOAT2, MBP, MC2R, MC4R, MCAT, MCC, MCCC2, MCF2, MCF2L, MCF2L2, MCFD2, MCHR2, MCL1, MCM2, MCM3, MCM4, MCM9, MCMBP, MCOLN2

Link: http://www.ncbi.nlm.nih.gov/gene/6774
